Organism: Gallus gallus
Source: Gene Ontology annotations
Aspect: biological process
Evidence codes: ISA sequence alignment

Genes annotated directly (1):
- ATVR1 (serine/threonine-protein kinase receptor): involved in, ISA PMID:10885742

GO term: peptidyl-threonine phosphorylation
The phosphorylation of peptidyl-threonine to form peptidyl-O-phospho-L-threonine.
Identifier: GO:0018107
Parent terms: is a protein phosphorylation
